hsa-miR-378i
Homo sapiens, DIANA-TarBase v9

Targets supported by HITS-CLIP (577):
A2M, ABCA2, ABHD12, ABI3BP, ABTB3, ADAM10, ADGRL3, ADRB1, AHCYL1, AK4, AKAP1, AKAP13, AKAP6, AKAP8, AKAP9, ALDOA, ALG3, AMOTL2, ANKHD1, ANKIB1, ANKRD34A, ANXA2, AP3D1, AP5M1, APBB3,
APMAP, APP, ARAF, ARFGEF2, ARHGAP32, ARHGEF7, ARID5B, ARL1, ASPM, ATF1, ATF2, ATF7IP2, ATG12, ATG2B, ATG5, ATN1, ATP2A2, ATP2B4, ATP2C1, ATP6V0D2, ATP8A1, ATRAID, ATXN1L, B4GALT5, BAG4,
BAZ1A, BAZ1B, BIRC6, BLTP1, BMAL1, BPTF, BRD10, BTBD3, BUB3, C14orf119, C2CD5, CACNA2D3, CADPS2, CAMSAP1, CAND1, CAP1, CAPRIN2, CBLL1, CCAR1, CCDC142, CCDC88A, CCP110, CD44, CDC123, CDC42BPA,
CDC73, CDH6, CDK12, CDK13, CDK17, CDK5RAP1, CDKN2AIP, CDS2, CEBPG, CELSR1, CEP170, CEP295, CFAP36, CHD5, CHD8, CHGB, CHM, CHUK, CLIC1, CLINT1, CMIP, CMTR2, CNOT4, CNOT9, CNTNAP4,
CNTNAP5, COG4, COL1A2, COPA, CPEB2, CPNE2, CPOX, CRLS1, CRYM, CSDE1, CSRNP2, CTNNAL1, CTRB2, CYFIP1, CYRIA, DAP3, DBF4, DCC, DDX24, DDX31, DEK, DENND2B, DGKH, DGKI, DHX36,
DIP2B, DISP1, DLGAP1, DLX1, DMXL1, DNAJC7, DNM1L, DOCK1, DUSP11, DUSP4, DYNC1H1, DYNLT1, DYRK1A, E2F7, EBF1, ECE2, EDEM3, EEF1AKMT4-ECE2, EEIG1, EIF4B, ELAVL3, ELF1, ELL3, EML4, ENC1,
ENSG00000256566, ENSG00000258653, ENSG00000258790, ENSG00000262560, ENSG00000262660, ENSG00000266953, ENSG00000286235, ENSG00000287694, ENSG00000289690, ENSG00000290230, EPG5, ERBB4, ERBIN, ESRP2, ETS2, ETV3, EXOC6, EXOSC4, EXTL3, FAF1, FAHD2B, FAM171A2, FAM217B, FANCE, FASTKD5,
FBXL4, FBXO11, FBXO30, FBXO33, FERMT2, FILIP1, FIS1, FKBP4, FOLR2, FRMD4A, FRMD5, FST, FSTL1, FUBP3, G3BP1, GABARAPL1, GAPVD1, GCC2, GEM, GFM2, GIT2, GLS, GNA13, GNL3, GNS,
GOLPH3, GON4L, GPHN, GPI, GPR39, GREB1, GRIA2, GRIN2A, H1-0, H3C10, HACD1, HAPSTR1, HEATR5B, HECTD1, HIPK3, HLTF, HMBOX1, HMGCS1, HNRNPA2B1, HNRNPF, HNRNPH2, HNRNPUL1, HSP90AA1, HSP90B1, HSPA12A,
IBTK, INTS2, INVS, IPO11, IPO5, IQCJ-SCHIP1, IQGAP1, IQGAP3, IRF2BP2, ITGA6, ITPRIP, ITSN1, JADE3, KALRN, KCTD2, KDELR1, KDM2B, KIAA0232, KIF13A, KIF21A, KIF23, KIF2A, KIF5A, KIF5B, KIF5C,
KIT, KLHDC10, KLHL15, KLHL23, KLHL32, KLHL7, KPNA6, KPNB1, KRT18, L1CAM, LAMC3, LDB1, LDLR, LEMD3, LMBR1, LMO7, LPAR1, LPIN1, LRP8, LRRC57, LRRC59, LSM14A, LUC7L3, LYST, MACROH2A1,
MADD, MAGI1, MAIP1, MAN2A1, MAP1S, MAP3K1, MAPK1, MAPK14, MAPK1IP1L, MAPK6, MAPT, MATCAP1, MBD5, MBIP, MBNL1, MED12, MED13L, MED19, MEGF9, METTL3, MGA, MINK1, MLH1, MORC3, MRPL1,
MRPL12, MRPL53, MRTFB, MSI2, MTA2, MTCH1, MTIF3, MTSS1, MYH10, MYO5A, MYOM3, NBEA, NCAPD2, NCAPD3, NCKAP1, NCOA4, NCOA7, NDFIP2, NECAP1, NEDD4, NEO1, NF1, NFASC, NFAT5, NFRKB,
NFYC, NGLY1, NIPSNAP2, NISCH, NKAIN2, NKAP, NLGN4X, NOMO1, NOTCH2, NR4A1, NR6A1, NRDC, NSD3, NUDT3, NUFIP2, NUP214, NUP85, NXT2, NYAP2, OAZ1, OGA, OGDH, ORC5, OSBP, OSBPL6,
OSGEP, OTX1, OXR1, PACS1, PACSIN2, PAFAH1B1, PAK2, PCF11, PCNA, PCNX4, PCYOX1L, PDPK1, PDS5A, PGM3, PHF20, PHF21A, PHF3, PHIP, PI4KA, PIAS2, PIKFYVE, PKDCC, PLCXD3, PNLIP, PPIP5K2,
PPM1L, PPME1, PPP2R1B, PPP2R2D, PRDM2, PRDX1, PRKACB, PRMT1, PRMT2IP, PRMT3, PRORP, PRPSAP2, PRRC2A, PRRC2B, PSD2, PSMA3, PTBP2, PTPRB, PTPRD, PTPRG, PTPRK, PTPRO, PTPRZ1, PUF60, QARS1,
QKI, RAB10, RAB12, RAB3GAP1, RAB5A, RABGAP1, RAD17, RALGAPA2, RAP1A, RAPGEF5, RAPH1, RARA, RASGRF2, RASGRP1, RBFOX2, RBM14-RBM4, RBM18, RBM19, RBX1, RELN, REV1, REXO5, RFX1, RFX7, RGS16,
RIC1, RICTOR, RIMS2, RIMS4, RIT1, RNF10, RNF103, RPA3, RPL34, RPS10-NUDT3, RPS6KC1, RRAGA, RTL6, RTN4RL1, SAT1, SATB2, SBF2, SBNO1, SCAF8, SCAPER, SCHIP1, SCYL2, SEC14L1, SELENOF, SELENOK,
SERTAD4, SET, SH3KBP1, SIDT2, SIRPA, SLC30A1, SLC4A7, SLC6A1, SLC6A6, SLF2, SMAD3, SMARCA1, SMARCA5, SMCR8, SMG1, SMS, SNED1, SNRPB, SNRPN, SNURF, SNX17, SNX25, SPRED1, SREBF2, SRPK2,
SS18L1, SSBP2, SSBP3, ST13, STARD7, STK40, STRN3, STXBP3, SULF1, SYNE2, SYT16, SYT7, TAB2, TAF1, TAF9B, TAOK1, TAOK3, TAX1BP1, TBCD, TBCK, TCP11L1, TENT4B, TENT5C, TFDP2, TGM2,
THBS1, THUMPD2, TLK1, TLN1, TM9SF2, TMEM131, TMEM147, TMEM150C, TMEM181, TMTC3, TMUB1, TMX3, TNIK, TNK2, TNRC6C, TNS2, TOP2B, TPX2, TRAK1, TRIB1, TRIB2, TRIM66, TRMT5, TSC22D1, TULP3,
TYK2, UBE2A, UBE2Z, UBE4B, UBFD1, UBQLN2, UBR7, UBXN4, UGCG, USO1, USP14, USP2, USP34, USP35, USP36, USP38, USP9Y, UVRAG, VCPIP1, VEZF1, VPS11, VPS13B, VPS35, WDR20, WDR26,
WDR47, WDR48, WDR7, WEE1, WNK1, WWC3, YEATS2, YIF1A, ZBTB33, ZBTB37, ZBTB4, ZBTB44, ZDHHC2, ZFR, ZFYVE1, ZMAT5, ZNF106, ZNF326, ZNF384, ZNF410, ZNF441, ZNF502, ZNF503, ZNF585B, ZNF644,
ZNF652, ZYX

Targets supported by HITS-CLIP, PAR-CLIP (112):
- AFTPH (aftiphilin)
- AGAP1 (ArfGAP with GTPase domain, ankyrin repeat and PH domain 1)
- AMMECR1L (AMMECR1 like)
- ANKHD1-EIF4EBP3 (ANKHD1-EIF4EBP3 readthrough)
- ANKRD40 (ankyrin repeat domain 40)
- ANKRD52 (ankyrin repeat domain 52)
- ANXA7 (annexin A7)
- AP2M1 (adaptor related protein complex 2 subunit mu 1)
- APH1A (aph-1A gamma-secretase subunit)
- ARNT (aryl hydrocarbon receptor nuclear translocator)
- ASH1L (ASH1 like histone lysine methyltransferase)
- ATP5PF (ATP synthase peripheral stalk subunit F6)
- ATXN2 (ataxin 2)
- AUP1 (AUP1 lipid droplet regulating VLDL assembly factor)
- BAG3 (BAG cochaperone 3)
- BRAF (B-Raf proto-oncogene, serine/threonine kinase)
- BTBD7 (BTB domain containing 7)
- CARM1 (coactivator associated arginine methyltransferase 1)
- CELF1 (CUGBP Elav-like family member 1)
- CHD6 (chromodomain helicase DNA binding protein 6)
- CHD9 (chromodomain helicase DNA binding protein 9)
- CKAP5 (cytoskeleton associated protein 5)
- CLPTM1 (CLPTM1 regulator of GABA type A receptor forward trafficking)
- CLTC (clathrin heavy chain)
- CMYA5 (cardiomyopathy associated 5)
- CPNE3 (copine 3)
- CPSF6 (cleavage and polyadenylation specific factor 6)
- CTNNB1 (catenin beta 1)
- DDAH1 (dimethylarginine dimethylaminohydrolase 1)
- ELK3 (ETS transcription factor ELK3)
- EXO1 (exonuclease 1)
- FASN (fatty acid synthase)
- FAT1 (FAT atypical cadherin 1)
- GCN1 (GCN1 activator of EIF2AK4)
- GFM1 (G elongation factor mitochondrial 1)
- GIGYF2 (GRB10 interacting GYF protein 2)
- GRPEL1 (GrpE like 1, mitochondrial)
- HBP1 (HMG-box transcription factor 1)
- HDAC1 (histone deacetylase 1)
- HECTD4 (HECT domain E3 ubiquitin protein ligase 4)
- HERC2 (HECT and RLD domain containing E3 ubiquitin protein ligase 2)
- HIPK1 (homeodomain interacting protein kinase 1)
- HMGA1 (high mobility group AT-hook 1)
- HSPD1 (heat shock protein family D (Hsp60) member 1)
- HUWE1 (HECT, UBA and WWE domain containing E3 ubiquitin protein ligase 1)
- HYOU1 (hypoxia up-regulated 1)
- ILF3 (interleukin enhancer binding factor 3)
- JADE2 (jade family PHD finger 2)
- KLF3 (KLF transcription factor 3)
- KMT2A (lysine methyltransferase 2A)
- LDHA (lactate dehydrogenase A)
- LOC112694756 (uncharaterized LOC112694756)
- MAP2K4 (mitogen-activated protein kinase kinase 4)
- MBTPS2 (membrane bound transcription factor peptidase, site 2)
- MEPCE (methylphosphate capping enzyme)
- MICAL3 (microtubule associated monooxygenase, calponin and LIM domain containing 3)
- MRPS2 (mitochondrial ribosomal protein S2)
- NAT10 (N-acetyltransferase 10)
- NCOR1 (nuclear receptor corepressor 1)
- NDRG3 (NDRG family member 3)
- NDUFS1 (NADH:ubiquinone oxidoreductase core subunit S1)
- NOLC1 (nucleolar and coiled-body phosphoprotein 1)
- NPAT (nuclear protein, coactivator of histone transcription)
- NRIP1 (nuclear receptor interacting protein 1)
- NUCKS1 (nuclear casein kinase and cyclin dependent kinase substrate 1)
- NUP153 (nucleoporin 153)
- PCYT1A (phosphate cytidylyltransferase 1A, choline)
- PDIK1L (PDLIM1 interacting kinase 1 like)
- PIM2 (Pim-2 proto-oncogene, serine/threonine kinase)
- PLAG1 (PLAG1 zinc finger)
- PNN (pinin, desmosome associated protein)
- PPP4R3A (protein phosphatase 4 regulatory subunit 3A)
- PRKDC (protein kinase, DNA-activated, catalytic subunit)
- PRPF8 (pre-mRNA processing factor 8)
- PTOV1 (PTOV1 extended AT-hook containing adaptor protein)
- PTP4A2 (protein tyrosine phosphatase 4A2)
- RAP2C (RAP2C, member of RAS oncogene family)
- RBM4 (RNA binding motif protein 4)
- RBM47 (RNA binding motif protein 47)
- RGS3 (regulator of G protein signaling 3)
- RPL10A (ribosomal protein L10a)
- RPS6KA1 (ribosomal protein S6 kinase A1)
- SETDB1 (SET domain bifurcated histone lysine methyltransferase 1)
- SIPA1L1 (signal induced proliferation associated 1 like 1)
- SLC38A1 (solute carrier family 38 member 1)
- SLC38A2 (solute carrier family 38 member 2)
- SLC39A6 (solute carrier family 39 member 6)
- SLC7A1 (solute carrier family 7 member 1)
- SMG7 (SMG7 nonsense mediated mRNA decay factor)
- SPATA2 (spermatogenesis associated 2)
- SPOPL (speckle type BTB/POZ protein like)
- SPPL3 (signal peptide peptidase like 3)
- SRRM2 (serine/arginine repetitive matrix 2)
- STAT1 (signal transducer and activator of transcription 1)
- THRAP3 (thyroid hormone receptor associated protein 3)
- TIMP2 (TIMP metallopeptidase inhibitor 2)
- TMEM178B (transmembrane protein 178B)
- TMF1 (TATA element modulatory factor 1)
- TOMM40 (translocase of outer mitochondrial membrane 40)
- TUBGCP4 (tubulin gamma complex component 4)
- TXNL1 (thioredoxin like 1)
- UBQLN1 (ubiquilin 1)
- USP33 (ubiquitin specific peptidase 33)
- WAC (WW domain containing adaptor with coiled-coil)
- WDR77 (WD repeat domain 77)
- ZFHX4 (zinc finger homeobox 4)
- ZMIZ1 (zinc finger MIZ-type containing 1)
- ZMYM2 (zinc finger MYM-type containing 2)
- ZNF292 (zinc finger protein 292)
- ZNF592 (zinc finger protein 592)
- ZNF654 (zinc finger protein 654)
- ZNRF1 (zinc and ring finger 1)

Targets supported by PAR-CLIP (707):
ABCA3, ABHD17B, ABI2, ACLY, ACP7, ACTG1, ACTN1, ACVR1B, ACYP1, ADA, ADAR, ADGRL1, ADGRL2, ADNP, ADSL, AFDN, AFF1, AGO2, AHNAK, AKT1, AKT2, ALDH3A2, ALG13, ALPK3, AMPD2,
ANKH, ANKRD13B, ANKRD27, ANP32A, ANXA11, AOC3, AP2B1, AP3M1, APBB2, APOBEC3C, APPL1, AR, ARHGDIA, ARHGEF11, ARHGEF18, ARID1A, ARIH1, ARIH2, ARL5B, ARL6IP1, ARMC1, ARPP19, ASAH2B, ASAP1, ATF3,
ATF6B, ATF7, ATOSA, ATP5MF-PTCD1, ATP6V0C, ATP6V0E2, ATP6V1A, ATP6V1H, ATXN2L, AZI2, B4GALT1, B4GALT6, BAX, BBC3, BBX, BCL2, BCL9L, BCLAF1, BCOR, BCORL1, BICD2, BLOC1S2, BLTP2, BLZF1, BNIP3L,
BRD2, BRPF1, BTD, C11orf96, C1orf116, C8orf33, C9orf78, CAB39, CABIN1, CALM1, CAMKK2, CAMSAP3, CANX, CASC3, CBX2, CCDC183, CCDC6, CCDC81, CCNB1IP1, CCNF, CCT3, CD59, CD9, CDC25A, CDC42EP1,
CDC42SE1, CDC42SE2, CDCA8, CDK20, CDK6, CDYL, CELF2, CENPB, CENPE, CEP350, CEP95, CERCAM, CERS2, CGN, CHD3, CHEK1, CHPF2, CHRAC1, CHST3, CHTF8, CHTOP, CILK1, CKAP4, CLASP2, CLDND1,
CLOCK, CMTR1, CNOT12, CNTN5, COA1, COL13A1, COL4A1, COLGALT1, COX19, COX5A, CPSF7, CREBL2, CRLF3, CSE1L, CSNK2A1, CSTF2T, CSTF3, CTNNA1, CUL1, CUTC, CUX1, CXCL5, DCAF7, DCBLD2, DCK,
DCTN5, DDB1, DDX17, DDX23, DDX39A, DDX39B, DDX3Y, DDX41, DDX47, DENND1B, DENND2C, DENND4B, DESI1, DESI2, DHCR24, DHX30, DHX9, DIDO1, DNAH3, DNAJA2, DNAJC11, DNM2, DNMT1, DR1, DTL,
DUS1L, DUSP16, DUSP7, DVL1, DYNLL2, EEF2, EGFR, EGLN1, EGLN2, EIF1B, EIF2AK3, EIF2D, EIF3C, EIF3CL, EIF3H, EIF4A3, EIF4G1, EIF4G2, EIF4H, ELF4, ELP4, ENSA, EPC1, EPHX1, ERBB3,
ERI3, ESYT1, EXOC8, EXT1, FAM174A, FAM20C, FAM53C, FBL, FBN1, FBRS, FCHO1, FDX1, FER1L5, FHIP2A, FHOD1, FLNA, FLNB, FN1, FNDC3A, FNIP2, FOSL2, FOXJ2, FTL, FTSJ3, FUBP1,
FXR2, GANAB, GAS7, GATAD2B, GEN1, GGNBP2, GLRX3, GLYR1, GMEB2, GNA11, GNAI2, GNAQ, GNG12, GOLGB1, GPBP1, GPT2, GSPT1, GTF2A1, GTPBP2, GTSE1, H2AC11, H2AZ1, H3-3B, HADH, HASPIN,
HDAC3, HERC4, HGS, HIF1AN, HIPK2, HIVEP2, HMGB3, HMGXB3, HMGXB4, HNRNPK, HNRNPR, HS2ST1, HSP90AB1, HSPA5, HVCN1, IBA57, IDH3B, IGF2BP2, IL21R, IL2RG, IL6ST, IMPDH2, INAVA, INTS1, IRF4,
ITGB1, JKAMP, JTB, KANSL2, KBTBD7, KCTD3, KDM6B, KHDC4, KHSRP, KIF18B, KIF3B, KIFBP, KLHL9, KMT2B, KMT2D, KMT5B, KPNA1, KPNA4, KXD1, LAMA3, LAMB2, LAMP2, LARP1, LCOR, LEO1,
LETM1, LGALS3BP, LGALS8, LMNA, LMNB1, LMNB2, LPGAT1, LRP5, LRP6, LRRC47, LRRC8D, LUC7L2, MAEA, MAGI2, MAML1, MAN2A2, MAP1B, MARK2, MAVS, MAZ, MBTPS1, MDH1, MED13, MED15, MED28,
MET, METTL25B, MGRN1, MIDEAS, MIER3, MKRN2, MMS22L, MOSPD2, MRPL3, MRPS28, MSANTD7, MSL3, MT-ND5, MTCL2, MTDH, MTF1, MTMR11, MTMR4, MTO1, MTRNR2L11, MTRNR2L4, MXD3, MYH9, MYO10, MYO1D,
NAA35, NACA, NACC1, NAPEPLD, NCAPH2, NCKIPSD, NCOA1, NCOA2, NCOA6, NCOR2, NDN, NDST1, NEK7, NET1, NFIC, NFIX, NHLRC2, NIBAN2, NIPSNAP1, NMT1, NOL11, NOPCHAP1, NPM1, NR1D2, NSD1,
NSMAF, NUP210, NUP98, NUSAP1, NUTF2, NXF1, NXPH4, ORC2, OSER1, OSMR, OTUB1, OXA1L, PAFAH1B3, PAICS, PAK3, PARP1, PATL1, PCDHGA10, PCGF1, PCNT, PCNX3, PDCD11, PDE12, PDHX, PDIA4,
PES1, PEX5, PFAS, PGK1, PGLS, PHF12, PHF5A, PHLDB2, PI4K2A, PIAS1, PIP5K1A, PITX1, PIWIL1, PKM, PLCB3, PLEC, PLEK, PLXNA2, PMPCB, PNPT1, POGLUT3, POLD3, POLR2C, POLR3A, POMGNT1,
PPAN-P2RY11, PPARD, PPCS, PPIB, PPIH, PPP1CC, PPP1R12A, PPP1R15A, PPP3CA, PPP3R1, PPP6R1, PRCC, PRKACA, PRKCD, PRKCI, PRPF38A, PRPF39, PRR14L, PRRC2C, PSEN1, PSMA1, PSMA6, PSMB2, PSMB7, PSMC2,
PSMD8, PSME4, PTDSS1, PTGES3, PTPN18, PTPRA, PUM3, PURA, PURB, QSOX1, R3HDM1, RAB11FIP5, RAB14, RAB1A, RAB1B, RAB4A, RAB4B, RAB5B, RABL6, RAD1, RAD18, RAD21, RAD52, RAF1, RALGAPA1,
RAN, RANBP1, RANBP6, RANGAP1, RAP1B, RAP1GAP, RARG, RASSF1, RB1CC1, RBBP4, RBM12, RBM15B, RBM17, RBM3, RBM6, RBMXL1, RC3H1, RC3H2, RECQL4, REEP4, RELA, REXO1, RFC1, RHEB, RHOG,
RNF111, RNH1, RORA, RPA1, RPAP2, RPGRIP1, RPL5, RPL8, RPS16, RPS18, RPS29, RPS3, RPS5, RSRC2, S100PBP, SACK1D, SACM1L, SAMD1, SAP130, SART3, SBNO2, SCAMP1, SCAMP3, SCP2, SCRIB,
SDHB, SDHD, SEC23IP, SEC61A1, SEMA3F, SENP3, SENP6, SERPINB7, SESN2, SETD5, SF3A1, SF3B1, SF3B4, SFN, SGTA, SHC1, SIX4, SLC11A2, SLC12A2, SLC24A4, SLC25A28, SLC25A6, SLC2A1, SLC37A4, SLC39A14,
SLC44A2, SLC44A4, SLC4A2, SLC7A5, SLCO3A1, SLCO4A1, SMARCA4, SMARCB1, SMC3, SMG5, SMIM7, SNAI2, SNAP47, SNRNP200, SNRNP27, SNX6, SON, SOX13, SOX9, SP1, SPEN, SPINT1, SPOCK2, SPTBN1, SRCAP,
SRF, SRRT, SRSF10, SRSF4, SRSF5, SSH2, SSR3, STARD3, STAU1, STC2, SUCO, SUMO1, SUPT16H, SUPT5H, SV2A, SYMPK, SYNE1, SYPL1, SYVN1, SZRD1, TACC1, TACC3, TAF5L, TASOR2, TBC1D4,
TBC1D5, TBX3, TCF20, TCF3, TCP1, TENT2, TET3, TEX2, TFAM, TFPT, TGFBR2, TGOLN2, TIMM44, TIPARP, TKT, TLE3, TM9SF4, TMEM101, TMEM134, TMEM138, TMEM259, TMEM39B, TMOD3, TMPO, TNRC6A,
TOP1, TOP2A, TOR1AIP1, TP53BP1, TP53BP2, TPCN2, TPI1, TRA2B, TRAM1, TRAPPC3, TRIM24, TRIM28, TRIM35, TRIP12, TRPS1, TRRAP, TSSC4, TUBG1, TUBGCP2, U2AF2, UBA1, UBAP2, UBB, UBC, UBE2E1,
UBE2L3, UBE3B, UBN1, UBP1, UBR5, UBTF, UFC1, UFD1, UGT8, USB1, USP46, UTP4, VCL, VIRMA, VSIG4, VTA1, WASF2, WDFY3, WDR1, WDR45B, WDR5, WDR83OS, XBP1, XPO1, XPO5,
XRCC5, XRCC6, YTHDF1, YTHDF2, YTHDF3, YWHAB, YWHAE, ZBED6, ZBTB38, ZC3H12A, ZC3H12C, ZCCHC2, ZCRB1, ZFAND3, ZFHX3, ZFP36L1, ZFYVE9, ZNF2, ZNF207, ZNF358, ZNF394, ZNF451, ZNF532, ZNF562, ZNF574,
ZNF609, ZNF639, ZNF664, ZNF740, ZNF789, ZNF791, ZNF808
